# cell-substrate adherens junction

Organism: Homo sapiens
Source: Harmonizome dataset GO Cellular Component Annotations 2015
Set type: cellular component

An adherens junction which connects a cell to the extracellular matrix. (Gene Ontology, GO_0005924)

Genes (385):
AATF, ACTB, ACTC1, ACTN1, ACTN2, ACTN3, ACTN4, ACTR2, ACTR3, ADAM10, ADAM17, ADAM9, ADD1, ADGRE5, AFAP1, AHNAK, AIF1L, AJUBA, AKAP12, ALCAM, ANXA1, ANXA5, ANXA6, APBB1IP, ARF1,
ARF6, ARHGAP22, ARHGAP24, ARHGAP26, ARHGAP31, ARHGAP4, ARHGEF2, ARHGEF7, ARPC1B, ARPC2, ARPC3, ARPC5, ARPC5L, ASAP3, ATAT1, ATP6V0A2, ATP6V0C, B2M, BCAR1, BSG, BSPRY, C2CD4B, CALR, CAP1, CAPN1,
CAPN2, CAPN5, CASK, CASS4, CAT, CAV1, CAV2, CD151, CD44, CD46, CD59, CD81, CD9, CD99, CD99L2, CDC42, CDC42EP1, CDH1, CDH13, CDH2, CFL1, CHP1, CIB2, CLTC, CNN1,
CNN2, CNN3, COP1, CORO1B, CORO1C, CSPG4, CSRP1, CSRP2, CTNNA1, CTNNB1, CTTN, CYFIP1, DAB2, DAG1, DCAF6, DDR2, DIXDC1, DLC1, DNM2, DOCK7, DPP4, DST, EBAG9, EFNB2, EGFR,
EHD3, ENAH, ENG, EPB41L2, EPB41L5, EPHA2, EVL, EZR, FAP, FAT1, FBLIM1, FBLN7, FERMT1, FERMT2, FES, FGFR3, FHL1, FHL2, FHL3, FLII, FLNA, FLNB, FLNC, FLOT1, FLOT2,
FLRT2, FLT1, FOCAD, FZD1, FZD2, G3BP1, GAK, GDI2, GIT1, GIT2, GJA1, GNA12, GNA13, GNB2, GRB7, GRK5, GSN, HACD3, HCK, HMGA1, HNRNPK, HSP90B1, HSPA5, HSPA8, HSPA9,
HSPB1, HSPG2, HYOU1, ICAM1, IGF2R, ILK, IQGAP1, IRF2, ITGA1, ITGA11, ITGA2, ITGA2B, ITGA3, ITGA4, ITGA5, ITGA6, ITGA7, ITGA8, ITGAV, ITGB1, ITGB1BP1, ITGB3, ITGB5, JAK1, JUP,
KDM4B, KIF22, KIF23, KRAS, L1CAM, LAMTOR3, LAP3, LASP1, LAYN, LCP1, LIG4, LIMA1, LIMD1, LIMK1, LIMS1, LIMS2, LMLN, LMO7, LPP, LPXN, LRP1, MAP2K1, MAP2K2, MAPK1, MAPK3,
MARCKS, MCAM, MDC1, MISP, MME, MMP14, MPRIP, MPZL1, MRC2, MSN, MYH6, MYH7, MYH9, NCKAP1, NCSTN, NECTIN2, NEDD9, NEURL2, NEXN, NFASC, NHERF2, NHS, NOX4, NPM1, NRAP,
NRP1, NUMB, NUP214, OPRM1, P4HB, PABPC1, PACSIN2, PAK1, PAK4, PALLD, PARVA, PARVB, PARVG, PCBP2, PDCD6IP, PDGFRB, PDIA3, PDLIM1, PDLIM2, PDLIM7, PDPK1, PEAK1, PFN1, PGM5, PI4KA,
PIP5K1A, PIP5K1C, PLAU, PLAUR, PLEC, PNMA1, PPFIA1, PPFIBP1, PPIA, PPIB, PPP1CB, PPP1CC, PPP1R12A, PRKAR2A, PROCR, PRUNE1, PTK2, PTK2B, PTK7, PTPRC, PVR, PXN, RAB10, RAB21, RAC1,
RAC2, RALA, RDX, REXO2, RHOA, RHOB, RHOG, RHOU, RND3, RPL10A, RPL12, RPL13A, RPL18, RPL19, RPL22, RPL23, RPL27, RPL3, RPL30, RPL31, RPL37A, RPL38, RPL4, RPL5, RPL6,
RPL7, RPL7A, RPL8, RPL9, RPLP0, RPLP1, RPLP2, RPS10, RPS11, RPS13, RPS14, RPS15, RPS16, RPS17, RPS18, RPS19, RPS2, RPS29, RPS3, RPS3A, RPS4X, RPS5, RPS7, RPS8, RPS9,
RRAS, RRAS2, RSU1, S100A7, SCARB2, SCARF2, SDC1, SDC4, SDCBP, SENP1, SH3KBP1, SLC4A2, SLC9A1, SMPX, SNAP23, SNTB1, SNTB2, SORBS1, SORBS3, SPRY4, SRCIN1, SRP68, STARD8, STX16, SVIL,
SYNE2, SYNPO2, TADA1, TEK, TES, TGFB1I1, TGM2, THY1, TLN1, TLN2, TNC, TNS1, TNS2, TNS3, TNS4, TPM4, TRIOBP, TRIP6, TRPV4, TSPAN4, TSPAN9, TWF1, VASP, VCL, VIM,
YES1, YWHAB, YWHAE, YWHAG, YWHAQ, YWHAZ, ZFYVE21, ZNF185, ZNF384, ZYX

Link: http://amigo.geneontology.org/amigo/term/GO:0005924
